GO term: DNA-directed DNA polymerase activity
Species: Rattus norvegicus
Database: Gene Ontology annotations
Description: Catalysis of the reaction: deoxynucleoside triphosphate + DNA(n) = diphosphate + DNA(n+1); DNA-template-directed extension of the 3'-end of a DNA strand by one nucleotide at a time.
Identifier: GO:0003887
Parent terms: is a DNA polymerase activity
Aspect: molecular function
Evidence codes: IBA biological aspect of ancestor; IDA direct assay; IEA electronic annotation; IMP mutant phenotype; ISO sequence orthology; ISS sequence or structural similarity; TAS traceable author statement

Genes annotated directly (15):
- Poli (DNA polymerase iota): enables, IEA; ISO
- Pole (DNA polymerase epsilon, catalytic subunit): enables, IMP PMID:11959615; IEA; IBA; ISO
- Pola1 (DNA polymerase alpha 1, catalytic subunit): enables, IDA PMID:7354082; IMP PMID:7503737; IMP PMID:8576284; IEA; 3 more
- Pold4 (DNA polymerase delta 4, accessory subunit): contributes to, IBA
- Pold3 (DNA polymerase delta 3, accessory subunit): contributes to, IBA
- Poll (DNA polymerase lambda): enables, IEA; ISS; IBA; ISO
- Rev1 (REV1, DNA directed polymerase): enables, IEA
- Polg (DNA polymerase gamma, catalytic subunit): enables, IDA PMID:12565799; IEA; IBA; ISO
- Pola2 (DNA polymerase alpha 2, accessory subunit): enables, IMP PMID:11536367; IMP PMID:7503737
- Polb (DNA polymerase beta): enables, TAS PMID:12388548; IDA PMID:17412650; IEA; ISS; 2 more
- AABR07043115.1: enables, IEA
- Dntt (DNA nucleotidylexotransferase): enables, IEA
- Primpol (primase and DNA directed polymerase): enables, IEA; ISO
- Polg2 (DNA polymerase gamma 2, accessory subunit): enables, IEA; ISO
- Pold1 (DNA polymerase delta 1, catalytic subunit): enables, IDA PMID:10541966; IMP PMID:11959615; IMP PMID:7503737; IDA PMID:9620226; 3 more

Genes annotated directly: enables, IEA; IBA; ISO (7):
- Rev3l (REV3 like, DNA directed polymerase zeta catalytic subunit)
- Polh (DNA polymerase eta)
- Poln (DNA polymerase nu)
- Haus3 (HAUS augmin-like complex, subunit 3)
- Polk (DNA polymerase kappa)
- Polm (DNA polymerase mu)
- Polq (DNA polymerase theta)
